phosphatidylinositol kinase activity (GO:0052742)
Caenorhabditis elegans, WormEnrichr library Coexpression Predicted GO Molecular Function 2018

Set type: genes predicted for the term from their co-expression with genes already linked to it

Genes (200):
aap-1, aars-1, acl-11, alkb-8, ama-1, ani-1, apc-1, apc-17, arid-1, athp-2, atl-1, atm-1, bmk-1, ced-5, ced-7, cku-70, clh-6, clk-2, cls-2, cmtr-1, cogc-3, cpsf-1, cua-1, cyk-3, daf-15,
daf-2, dcr-1, ddb-1, depd-5, dhc-1, dhhc-8, dis-3, disl-2, dna-2, dog-1, drp-1, eat-3, eel-1, egl-45, ego-1, ehbp-1, eif-2Bepsilon, elpc-1, emb-4, eri-1, F10G7.10, F22G12.4, F23H11.2, F46F11.1, fbxl-3,
fcd-2, figl-1, fnci-1, fzo-1, gcn-2, glo-2, glp-1, gmps-1, gop-1, helq-1, hex-3, hgap-2, him-1, hira-1, his-48, hmp-2, hpo-11, iars-1, ikke-1, imb-3, jmjd-1.2, K12D12.5, kdin-1, kin-18, klp-19,
larp-1, lars-1, lat-1, let-363, let-716, lex-1, lrk-1, marc-6, mdt-17, mes-4, met-2, mre-11, mrp-7, msh-5, msh-6, mtk-1, mtm-1, mtr-4, mut-7, nfi-1, nhl-2, nmy-2, npp-10, npp-14, nrps-1,
nte-1, ocrl-1, par-3, par-4, parg-1, parn-1, pezo-1, phka-1, phkb-1, phkg-1, pik-1, plx-1, pmr-1, pms-2, pold-1, pole-1, polq-1, ppk-3, prg-1, prp-8, psme-4, ptc-1, R06F6.8, rad-50, rde-1,
rga-3, rga-4, rgr-1, rha-2, rin-1, rme-6, rpb-2, rpc-1, rpm-1, rpn-2, rpoa-1, rpoa-2, rrf-3, rtel-1, sart-3, scc-3, sdc-3, sep-1, set-16, sftb-1, sin-3, sinh-1, skih-2, smg-1, smgl-2,
snrp-200, srgp-1, ssl-1, T05H10.1, T16G12.6, taf-1, taf-2, tag-151, tag-77, tat-3, tat-5, tbc-17, tbc-9, tbcd-1, tbck-1, tcer-1, teg-4, thoc-2, tim-1, toe-1, trr-1, uba-1, ubr-1, ubr-4, unc-71,
uso-1, usp28, vab-1, vars-1, vps-15, vps-16, vps-35, vps-51, vps-54, wago-1, wnk-1, wrn-1, xpc-1, xpd-1, Y48C3A.20, Y53C12B.1, Y54E10A.11, Y54E2A.4, Y92H12BM.1, ythc-2, zfr-1, ZK524.4, znfx-1, zyg-8, zyg-9
